Organism: Homo sapiens
Source: ChEA3, GTEx co-expression library
Content: the 300 genes whose expression follows the factor's most closely across GTEx samples

Co-expressed genes (300):
ALKBH4, ZNF777, RPUSD1, ZNF408, UBOX5, PRCC, TPGS1, POP7, STUB1, TMEM250, GNB1L, BLOC1S3, IRF2BP1, GPKOW, HPS6, ZBTB7A, ZNF668, FAM89B, BOLA1, TMEM203, MBLAC1, THAP11, COMMD5, BORCS6, YJU2,
ZNF425, GPATCH3, ZNF786, PEX39, ZNF174, RNF25, WDR83, TIGD5, ZNF48, CENPBD2P, ZNF324, RAB1B, INTS5, NCBP2AS2, ZMAT5, C6orf47, ZBTB22, TSR3, GSK3A, ZNF341, SNX15, SUPT4H1, ZNF282, DDX49, FBXL18,
ZNF865, MAZ, KAT5, CIDECP1, RAB35, TIMM29, ZNF416, TSLIG3C, ZNF747, FAM32A, FKBPL, SCNM1, INKA1, RPUSD2, VPS72, RAMAC, UQCC4, MED27, RBM42, KBTBD4, NSFL1C, SDHAF1, VMA12, ADCK2, ASB6,
RPP21, MLLT1, HNRNPA2B1, FADD, CTU1, MYPOP, ZNF319, TBCC, ZNF451, ZNF526, PUSL1, UBL7, NR2C2AP, LYSMD1, INTS15, CHMP6, HNRNPA3, NR1H2, ZNF696, UQCC3, LIN37, ANAPC15, SH3BP5L, B3GALT6, C11orf68,
TIMM22, CCDC124, ZNF362, MOB2, BLOC1S4, ZNF71, ZNF576, TTC9C, TIMM17B, ENTREP3, ACOT8, ZNF414, TMEM187, UBL4A, TIRAP, MED18, C12orf43, SCAF1, LRSAM1, TMEM115, ZNF524, FIZ1, MUL1, CACTIN, ARF5,
NELFB, VPS18, TUBA4A, SNX12, ZFPL1, ZNF324B, ZNF142, UBXN4, RNF113A, PLP2, ZSCAN22, FBXL15, RRAGA, HNRNPH1, CHMP2A, MED6, CNIH4, SMUG1, DCTN3, ADAT3, ABT1, ZBTB3, TRAPPC1, PSMG3, KLHL18,
AFG2B, ABRAXAS2, BCAS3, CHTF8, NASP, CCDC22, C14orf93, NEDD8, PELI3, BACC1, NME6, RAB5B, NAGPA, ZSWIM1, GEMIN7, MED31, TBC1D25, CDC123, ATG7, ZMAT2, POP4, ALG13, TMEM160, ZFP64, DMTF1,
ALKBH6, ZMYM2, HDAC5, NKTR, DNTTIP1, RTF2, VIPAS39, THAP3, CLP1, NSUN5, EXOSC5, ODR4, RRP36, MFAP1, RPTOR, ZNF561-AS1, GPATCH1, ZNF581, TPRG1L, ZC3H10, SHE, DYNLRB1, B9D2, ARPC4, ARMC7,
PIH1D1, LENG1, ODF2L, PPP1R3D, TMEM186, NAA60, NFYC, ACTR1A, MRPL9, CENPBD1P, BABAM1, TAF6, MRM2, RFXANK, NOL7, PMS2, MIF4GD, SLC7A6OS, BRF2, RALBP1, SLC61A1, PRR34, PEX11B, UBE2L3, RNF167,
DDX28, ZNF703, SLC10A3, RBBP5, IMP3, DDX5, STEEP1, SNF8, ZNF787, YDJC, CCDC12, PDXDC1, PCIF1, WDR25, RITA1, ISY1, MED11, ATG101, ZNF79, CHMP4B, HSD17B1, CDPF1, UFSP1, SNX14, NOSTRIN,
ZNF518A, PYCARD, ANGEL1, CPLANE2, MPND, ZNF236-DT, SMG8, MED10, BICRA, ASXL1, ZFYVE1, QTGAL, OTUB1, TOR1A, PIGC, TAF6L, PNPLA1, FBXO42, LRFN3, ZNF771, OXLD1, ZNF16, ARGLU1, GPN2, SCAND1,
SART1, YES1, RBM34, PHF23, ALOX12-AS1, LINC00863, MDP1, JOSD2, INKA2, TFPT, ESS2, NHP2, CCNT2, DAGLB, LAMTOR4, RNF185, TWF2, TMEM127, NIF3L1, RIN1, DNAJC10, PAPOLA, AXIN1, DNALI1, CEP83

Transcription factor: ZBTB45 (zinc finger and BTB domain containing 45)
